# Foxh1 (forkhead box H1)

Organism: Mus musculus
Source: TFLink, small- and large-scale evidence

Targets (140):
- 2610028H24Rik (RIKEN cDNA 2610028H24 gene)
- 3110070M22Rik (RIKEN cDNA 3110070M22 gene)
- Aasdh (aminoadipate-semialdehyde dehydrogenase)
- Acp5 (acid phosphatase 5, tartrate resistant)
- Adamts12 (ADAM metallopeptidase with thrombospondin type 1 motif 12)
- Adgrl3 (adhesion G protein-coupled receptor L3)
- Aip (aryl-hydrocarbon receptor-interacting protein)
- Ampd1 (adenosine monophosphate deaminase 1)
- Anapc16 (anaphase promoting complex subunit 16)
- Ankhd1 (ankyrin repeat and KH domain containing 1)
- Anks6 (ankyrin repeat and sterile alpha motif domain containing 6)
- Arhgef15 (Rho guanine nucleotide exchange factor 15)
- Ascc1 (activating signal cointegrator 1 complex subunit 1)
- Atg16l2 (autophagy related 16 like 2)
- Atp8b2 (ATPase, class I, type 8B, member 2)
- Atpaf2 (ATP synthase mitochondrial F1 complex assembly factor 2)
- Best3 (bestrophin 3)
- Casp8 (caspase 8)
- Ccdc77 (coiled-coil domain containing 77)
- Ccl5 (C-C motif chemokine ligand 5)
- Cd164 (CD164 antigen)
- Clpb (ClpB caseinolytic peptidase B)
- Cuedc1 (CUE domain containing 1)
- Dbx2 (developing brain homeobox 2)
- Def8 (differentially expressed in FDCP 8)
- Dnai2 (dynein axonemal intermediate chain 2)
- Dnajc11 (DnaJ heat shock protein family (Hsp40) member C11)
- Dus2 (dihydrouridine synthase 2)
- Eif5b (eukaryotic translation initiation factor 5B)
- Errfi1 (ERBB receptor feedback inhibitor 1)
- Eya2 (EYA transcriptional coactivator and phosphatase 2)
- Fbf1 (Fas binding factor 1)
- Fbrsl1 (fibrosin-like 1)
- Fbxl16 (F-box and leucine-rich repeat protein 16)
- Fcer2a (Fc receptor, IgE, low affinity II, alpha polypeptide)
- Fignl2 (fidgetin-like 2)
- Filip1l (filamin A interacting protein 1-like)
- Flad1 (flavin adenine dinucleotide synthetase 1)
- Fmod (fibromodulin)
- Fpgs (folylpolyglutamyl synthetase)
- Gata2 (GATA binding protein 2)
- Gdf2 (growth differentiation factor 2)
- Ggnbp1 (gametogenetin binding protein 1)
- Gid4 (GID complex subunit 4, VID24 homolog)
- Gk (glycerol kinase)
- Gm5084 (predicted gene 5084)
- Gm9881 (predicted gene 9881)
- Golga1 (golgin A1)
- Gsc (goosecoid homeobox)
- Hectd4 (HECT domain E3 ubiquitin protein ligase 4)
- Hsd17b2 (hydroxysteroid (17-beta) dehydrogenase 2)
- Ifngr2 (interferon gamma receptor 2)
- Ino80c (INO80 complex subunit C)
- Inpp5k (inositol polyphosphate 5-phosphatase K)
- Iqce (IQ motif containing E)
- Kcnj15 (potassium inwardly-rectifying channel, subfamily J, member 15)
- Kdm5b (lysine demethylase 5B)
- Kpna7 (karyopherin subunit alpha 7)
- Lrpprc (leucine-rich PPR-motif containing)
- Lrrc8d (leucine rich repeat containing 8D)
- Lyrm1 (LYR motif containing 1)
- Maf1 (MAF1 homolog, negative regulator of RNA polymerase III)
- Maskbp3 (multiple ankyrin repeats single KH domain binding protein 3)
- Mdga1 (MAM domain containing glycosylphosphatidylinositol anchor 1)
- Mef2c (myocyte enhancer factor 2C)
- Mettl24 (methyltransferase like 24)
- Mixl1 (Mix paired-like homeobox)
- Mpz (myelin protein zero)
- Muc17 (mucin 17, cell surface associated)
- Muc2 (mucin 2)
- Myh14 (myosin, heavy polypeptide 14)
- Nanos1 (nanos C2HC-type zinc finger 1)
- Nodal (nodal growth differentiation factor)
- Nol6 (nucleolar protein family 6 (RNA-associated))
- Nsmce1 (NSE1 homolog, SMC5-SMC6 complex component)
- Nxpe5 (neurexophilin and PC-esterase domain family, member 5)
- Or11m3 (olfactory receptor family 11 subfamily M member 3)
- Or51ai2 (olfactory receptor family 51 subfamily AI member 2)
- Or8j3c (olfactory receptor family 8 subfamily J member 3C)
- Paip1 (polyadenylate binding protein-interacting protein 1)
- Pbx4 (pre B cell leukemia homeobox 4)
- Pdcl3 (phosducin-like 3)
- Pdyn (prodynorphin)
- Pgbd5 (piggyBac transposable element derived 5)
- Pgk1 (phosphoglycerate kinase 1)
- Phgdh (3-phosphoglycerate dehydrogenase)
- Pknox1 (Pbx/knotted 1 homeobox)
- Pold3 (polymerase (DNA-directed), delta 3, accessory subunit)
- Por (cytochrome p450 oxidoreductase)
- Potefam1 (POTE ankyrin domain family member 1)
- Ppp1r3g (protein phosphatase 1, regulatory subunit 3G)
- Psen2 (presenilin 2)
- Rab15 (RAB15, member RAS oncogene family)
- Rbpj (recombination signal binding protein for immunoglobulin kappa J region)
- Rcc1 (regulator of chromosome condensation 1)
- Relt (RELT tumor necrosis factor receptor)
- Rfc5 (replication factor C (activator 1) 5)
- Rpl23 (ribosomal protein L23)
- Rpn2 (ribophorin II)
- Scml4 (Scm polycomb group protein like 4)
- Scn5a (sodium channel, voltage-gated, type V, alpha)
- Sdhc (succinate dehydrogenase complex, subunit C, integral membrane protein)
- Sec61a1 (SEC61 translocon subunit alpha 1)
- Sftpb (surfactant associated protein B)
- Sharpin (SHANK-associated RH domain interacting protein)
- Slc46a3 (solute carrier family 46, member 3)
- Slc6a12 (solute carrier family 6 (neurotransmitter transporter, betaine/GABA), member 12)
- Smad2 (SMAD family member 2)
- Smg7 (SMG7 nonsense mediated mRNA decay factor)
- Smim23 (small integral membrane protein 23)
- Smok2a (sperm motility kinase 2A)
- Sp2 (Sp2 transcription factor)
- Sp6 (trans-acting transcription factor 6)
- Spaca3 (sperm acrosome associated 3)
- Spata31d1e (spermatogenesis associated 31 subfamily D, member 1E)
- Specc1 (sperm antigen with calponin homology and coiled-coil domains 1)
- Spg21 (SPG21, maspardin)
- Srrm3 (serine/arginine repetitive matrix 3)
- Srsf10 (serine and arginine-rich splicing factor 10)
- Srsf5 (serine and arginine-rich splicing factor 5)
- St8sia1 (ST8 alpha-N-acetyl-neuraminide alpha-2,8-sialyltransferase 1)
- Stx2 (syntaxin 2)
- Szt2 (SZT2 subunit of KICSTOR complex)
- Tbata (thymus, brain and testes associated)
- Tbc1d31 (TBC1 domain family, member 31)
- Tcf21 (transcription factor 21)
- Tfdp1 (transcription factor Dp 1)
- Tmem144 (transmembrane protein 144)
- Tmem271rt (transmembrane protein 271, retrotransposed)
- Tmod1 (tropomodulin 1)
- Tnnt1 (troponin T1, skeletal, slow)
- Tpgs1 (tubulin polyglutamylase complex subunit 1)
- Trpm2 (transient receptor potential cation channel, subfamily M, member 2)
- Trrap (transformation/transcription domain-associated protein)
- Tulp1 (TUB like protein 1)
- Unc13a (unc-13 homolog A)
- Wipf3 (WAS/WASL interacting protein family, member 3)
- Zbed3 (zinc finger, BED type containing 3)
- Zbtb9 (zinc finger and BTB domain containing 9)
- Zmynd8 (zinc finger, MYND-type containing 8)
